GO term: mitochondrial DNA-directed RNA polymerase complex
Species: Drosophila melanogaster
Database: Gene Ontology annotations
Description: A DNA-directed RNA polymerase complex located in the mitochondrion. Mitochondrial RNA polymerase is composed of two subunits, a catalytic core, which resembles the enzymes from bacteriophage T7 and T3, and a specificity factor required for promoter recognition, which is similar to members of the eubacterial sigma factor family. In S. cerevisiae, these are encoded by the nuclear genes RPO41 and MTF1 and the specificity factor, required for promoter recognition and initiation, is not present in the elongating form.
Identifier: GO:0034245
Synonyms: mitochondrial RNA polymerase holoenzyme complex
Parent terms: is a DNA-directed RNA polymerase complex; is a mitochondrial protein-containing complex
Aspect: cellular component
Evidence codes: IBA biological aspect of ancestor

Genes annotated directly (1):
- PolrMT (RNA polymerase mitochondrial): part of, IBA
